# Angiotensin-converting enzyme-like peptidyl-dipeptidases (ACE-DC)

Organism: Drosophila melanogaster
Source: FlyBase gene groups

Members (2):
- Acer (Angiotensin-converting enzyme-related)
- Ance (Angiotensin converting enzyme)

Identifier: FBgg0001389
Parent terms: subgroup of Angiotensin-converting enzyme-like (ACE); subgroup of Metallopeptidases (MPEPT)
